Organism: Gallus gallus
Source: Gene Ontology annotations
Aspect: biological process
Evidence codes: IBA biological aspect of ancestor; IEA electronic annotation

Genes annotated directly (2):
- PCYOX1 (prenylcysteine oxidase 1): involved in, IBA; IEA
- PCYOX1L (prenylcysteine oxidase 1 like): involved in, IBA

GO term: prenylated protein catabolic process
The chemical reactions and pathways resulting in the breakdown of prenylated proteins.
Identifier: GO:0030327
Synonyms: prenylated protein breakdown; prenylated protein catabolism; prenylated protein degradation
Parent terms: is a modification-dependent protein catabolic process
